microRNA set: GO0042641 actomyosin
Species: Mus musculus
Database: miEAA, miRWalk GO mature

microRNAs (16):
mmu-mir-10a, mmu-miR-10a-5p, mmu-miR-133a-3p, mmu-miR-140-5p, mmu-miR-15a-5p, mmu-miR-181a-5p, mmu-miR-1a-3p, mmu-miR-206-3p, mmu-miR-223-3p, mmu-miR-29b-3p, mmu-miR-301b-3p, mmu-miR-324-3p, mmu-miR-340-5p, mmu-miR-425-5p, mmu-miR-758-3p, mmu-miR-9-5p
